GO term: methylglyoxal catabolic process
Species: Saccharomyces cerevisiae S288C
Database: Gene Ontology annotations
Description: The chemical reactions and pathways resulting in the breakdown of methylglyoxal, CH3-CO-CHO, the aldehyde of pyruvic acid.
Identifier: GO:0051596
Synonyms: methylglyoxal breakdown; methylglyoxal catabolism; methylglyoxal degradation
Parent terms: is a methylglyoxal metabolic process; is a ketone catabolic process; is a aldehyde catabolic process; is a cellular detoxification of methylglyoxal
Aspect: biological process
Evidence codes: IBA biological aspect of ancestor; IDA direct assay; IEA electronic annotation; IGI genetic interaction; IMP mutant phenotype; RCA reviewed computational analysis

Genes annotated directly (7):
- GLO1 (lactoylglutathione lyase GLO1): involved in, IDA PMID:8824231; RCA
- GLO2 (hydroxyacylglutathione hydrolase GLO2): involved in, IDA PMID:9261170; IGI with GLO4 PMID:9261170; IMP PMID:9261170; IEA; 1 more
- GLO4 (hydroxyacylglutathione hydrolase GLO4): involved in, IDA PMID:9261170; IGI with GLO2 PMID:9261170; IMP PMID:9261170; IEA; 1 more
- HSP31 (glutathione-independent methylglyoxalase): involved in, IBA; IEA
- HSP32 (glutathione-independent methylglyoxalase family protein): involved in, IGI with GLO1 PMID:27984092; IBA
- HSP33 (glutathione-independent methylglyoxalase family protein): involved in, IBA
- SNO4 (glutathione-independent methylglyoxalase family protein): involved in, IBA
